HS729
Homo sapiens, Harmonizome dataset CCLE Cell Line Gene Mutation Profiles

disease: rhabdomyosarcoma (Cell Line Ontology, CLO_0004076)

Set type: cell line
Association: gene-cell line associations by mutation of gene in cell line
Measurement: gene mutation by hybrid capture sequencing

Genes (89):
AAK1, ABL2, ADAM17, ADAM28, ADAM29, AKAP12, AKAP9, ALPK1, ALPK2, ATRX, BRSK2, CASP10, CD40, CHD1, CLTCL1, COQ8A, CXCL12, DAPK3, DLL1, DNMT3B, DST, EDN1, EP300, ERCC2, ETV1,
FBLN5, FGFR3, FLI1, FN1, FOXO4, GRIA3, GUCY2C, HBD, HNF1A, IL1R1, ILK, IRF4, ITGB1, ITPR2, KLK7, KMT2C, LATS1, LMO2, MAF, MAML2, MAML3, MAP2K1, MAP2K6, MAP3K1, MAP3K14,
MAPKAPK3, MGA, MLLT3, MSH3, MYLK, NCAM1, NF1, NIM1K, NOTCH4, NPM1, NPR1, NR1H2, P4HB, PAX3, PDE4DIP, PDGFRB, PIK3C2G, PMS1, PPARG, PPP3R2, PRKDC, PTPRU, RECQL4, RICTOR, RPS6KA5,
RPS6KL1, SMC2, SPRY2, STK31, STK38, TCL6, TGFB2, TMPO, TNFRSF9, TP53, TTN, ULK4, VEGFC, VPS13B
